GO term: protein-folding chaperone binding
Species: Escherichia coli K-12
Database: Gene Ontology annotations
Description: Binding to a chaperone protein, a class of proteins that bind to nascent or unfolded polypeptides and ensure correct folding or transport.
Identifier: GO:0051087
Synonyms: chaperone protein binding
Parent terms: is a protein binding
Aspect: molecular function
Evidence codes: IBA biological aspect of ancestor; IDA direct assay; IEA electronic annotation; IMP mutant phenotype; IPI physical interaction

Genes annotated directly (11):
- bamA (outer membrane protein assembly factor BamA): enables, IPI with surA PMID:39218969
- metF (5,10-methylenetetrahydrofolate reductase): enables, IPI with groL PMID:16051146
- clpS (specificity factor for ClpA-ClpP chaperone-protease complex): enables, IPI with clpA PMID:11931773
- htpG (chaperone protein HtpG): enables, IPI with dnaK PMID:21525416
- grpE (nucleotide exchange factor GrpE): enables, IEA
- dnaJ (chaperone protein DnaJ): enables, IPI with dnaK PMID:9103205
- cspC (transcription antiterminator and regulator of mRNA stability CspC): enables, IDA PMID:24148697
- dnaK (chaperone protein DnaK): enables, IPI with htpG PMID:21525416; IPI with dnaJ PMID:9103205; IEA
- groS (cochaperonin GroES): enables, IBA
- hscB: enables, IEA
- djlA (co-chaperone protein DjlA): enables, IMP PMID:11544239; IEA
